Organism: Escherichia coli K-12
Source: Gene Ontology annotations
Aspect: molecular function
Evidence codes: IEA electronic annotation

Genes annotated directly (1):
- ybhK (putative transferase YbhK): enables, IEA

GO term: LPPG:FO 2-phospho-L-lactate transferase activity
Catalysis of the reaction: 7,8-didemethyl-8-hydroxy-5-deazariboflavin + lactyl-2-diphospho-5'-guanosine = coenzyme F420-0 + GMP.
Identifier: GO:0043743
Parent terms: is a phosphotransferase activity, alcohol group as acceptor
